KMT2D (lysine methyltransferase 2D)
Homo sapiens, RegNetwork

Targets (5):
SMAD1, ASH2L, SMAD9, ESR1, MEN1
